Organism: Homo sapiens
Source: Enrichr library Jensen COMPARTMENTS
Set type: proteins located in a subcellular compartment
Resource: http://compartments.jensenlab.org/

Genes (864):
A2M, ABCA1, ABCB1, ABL1, ACAN, ACE, ACKR1, ACOT1, ACP5, ACTB, ADAM17, ADAMTS4, ADCYAP1, ADIPOQ, ADIPOR1, ADORA1, AGT, AGTR1, AGTR2, AICDA, AIRE, AKIP1, AKR1B1, AKT1, ALB,
ALDH7A1, ALOX5, ANGPT1, ANKRD46, ANXA5, APAF1, APEX1, APOE, AR, ARHGEF7, ATF2, ATF3, ATIC, ATM, ATN1, ATR, AZI2, BAG4, BCKDHA, BCL10, BCL2A1, BCL2L1, BCL2L11, BCL3, BCL6,
BDNF, BGLAP, BIRC2, BIRC3, BLNK, BMP2, BMP4, BNIP3, BRMS1, BRMS1L, BTK, BTRC, C3W5P5, CADM1, CALCA, CALCR, CALM1, CALM2, CALM3, CAMKV, CAMP, CARD10, CARD11, CARD14, CARD6,
CARD8, CARD9, CARM1, CASP1, CASP10, CASP2, CASP3, CASP8, CASP9, CAT, CAV1, CCDC50, CCK, CCL1, CCL11, CCL15, CCL15-CCL14, CCL17, CCL19, CCL2, CCL20, CCL21, CCL22, CCL27, CCL3,
CCL4, CCL4L1, CCL4L2, CCL5, CCL7, CCL8, CCN1, CCN2, CCNB1, CCND1, CCND2, CCND3, CCR1, CCR2, CCR3, CCR5, CCR7, CD209, CD27, CD276, CD28, CD34, CD38, CD4, CD40,
CD40LG, CD44, CD5, CD68, CD69, CD70, CD74, CD79A, CD80, CD82, CD83, CD86, CD8A, CDC42, CDH1, CDK1, CDK2, CDK4, CDK5RAP3, CDK6, CDK9, CDKN1A, CDKN1B, CDKN2A, CDX2,
CEBPA, CEBPB, CEBPD, CFLAR, CFTR, CHUK, CIITA, CISH, CLEC7A, CLU, CNR1, CNTN2, COL2A1, COMMD1, CRADD, CREB1, CREB3, CREBBP, CREM, CRH, CRHR1, CRP, CSF1, CSF1R, CSF2,
CSF3, CSK, CSNK2A1, CSNK2A2, CTF1, CTLA4, CTNNB1, CTRL, CTSB, CTSK, CUL1, CX3CL1, CX3CR1, CXCL1, CXCL10, CXCL11, CXCL13, CXCL16, CXCL2, CXCL3, CXCL5, CXCL6, CXCL8, CXCL9, CXCR1,
CXCR2, CXCR3, CXCR4, CYBB, CYCS, CYLD, CYP19A1, CYP1A1, CYP1B1, CYP2E1, CYP3A4, CYSLTR1, DCD, DCSTAMP, DDIT3, DDX41, DDX53, DECR1, DEFB1, DEFB103A, DEFB103B, DEFB104A, DEFB104B, DEFB4A, DEFB4B,
DIABLO, DKK1, DNTT, DRD2, DUSP1, EDA, EDA2R, EDAR, EDARADD, EDN1, EGF, EGFR, EGR1, EGR3, EIF2AK3, EIF2S1, ELANE, ELAVL1, ELF3, ELP1, EP300, EPO, EPRS1, ERBB2, ERBB3,
ERVW-1, ESAM, ESR1, ESR2, ETS1, ETS2, ETV4, F2R, F2RL1, F3, FADD, FAF1, FAS, FASLG, FBXO32, FCGR1A, FCGR2A, FCGR2B, FGF2, FKBP5, FLT1, FLT3, FOS, FOSB, FOSL1,
FOSL2, FOXD1, FOXJ1, FOXL1, FOXM1, FOXO1, FOXO3, FOXP3, FPR2, FSTL1, FYN, G3BP2, GAB2, GADD45A, GADD45B, GADD45G, GAL, GAPDH, GAS6, GAST, GATA1, GATA2, GATA3, GBA1, GCLC,
GDNF, GHRL, GHSR, GLI1, GLI3, GLRX, GPX1, GRB2, GSK3B, GSTP1, GTF2B, GZMB, HAS2, HBEGF, HCK, HDAC1, HDAC11, HDAC2, HGF, HIF1A, HIVEP1, HIVEP2, HIVEP3, HLA-B, HLA-G,
HMGA2, HMGB1, HMGCR, HMOX1, HNF1A, HNF4A, HPGDS, HRAS, HRH1, HSA-MIR-146A-5P, HSA-MIR-155-5P, HSA-MIR-214-5P, HSA-MIR-99B-3P, HSP90AA1, HSPA1A, HSPA4, HSPA5, HSPB1, HSPB2-C11orf52, HSPB3, IBSP, ICAM1, ICAM3, ID1, ID2,
IDO1, IER3, IFIH1, IFIT1, IFIT3, IFNA1, IFNA2, IFNB1, IFNG, IFNGR1, IGF1, IGF1R, IKBKB, IKBKE, IKBKG, IKZF1, IL10, IL11, IL13, IL15, IL17A, IL17RA, IL18, IL18BP, IL18R1,
IL18RAP, IL1A, IL1B, IL1R1, IL1R2, IL1RAP, IL2, IL21R, IL23A, IL2RA, IL2RG, IL3, IL32, IL33, IL33R, IL36B, IL36R, IL4, IL5, IL6, IL6R, IL7, IL9, ING4, INS,
IRAK1, IRAK1BP1, IRAK2, IRAK3, IRAK4, IRF1, IRF2, IRF3, IRF4, IRF7, IRF8, IRF9, IRS1, ISG15, ISG20, ITGAL, ITGAM, ITGAX, ITIH4, JAG1, JAK1, JAK2, JAK3, JPX, JUN,
JUNB, JUND, KAT2B, KDR, KEAP1, KITLG, KLF2, KLK3, KNG1, KRAS, KYNU, LBP, LCK, LCN2, LCP2, LDLR, LEF1, LEP, LGALS4, LIF, LITAF, LOX, LRRC17, LRRC19, LRRFIP1,
LTA, LTB, LTB4R2, LTBR, LY96, LYN, MADCAM1, MAF, MALT1, MAP2K1, MAP2K3, MAP2K4, MAP2K5, MAP2K6, MAP2K7, MAP3K1, MAP3K11, MAP3K3, MAP3K4, MAP3K5, MAP3K7, MAP3K8, MAP4K1, MAP4K4, MAPK1,
MAPK11, MAPK12, MAPK14, MAPK3, MAPK7, MAPK8, MAPK9, MAPKAP1, MAPKAPK2, MAVS, MC1R, MCL1, MDM2, MEFV, MET, MIF, MINDY3, MIR7-3HG, MITF, MMP1, MMP13, MMP14, MMP2, MMP3, MMP7,
MMP9, MOG, MPO, MST1, MST1R, MTDH, MTOR, MTPN, MUC2, MUC5AC, MUC5B, MX1, MYB, MYC, MYCN, MYD88, MYOD1, MYOG, NCF1, NCOA1, NCOA3, NCOR1, NCOR2, NEDD8, NF1,
NFAT5, NFATC1, NFATC2, NFATC3, NFE2L2, NFIA, NFIC, NFKB1, NFKB2, NFKBIA, NFKBIB, NFKBID, NFKBIE, NFKBIL1, NFKBIZ, NGF, NGFR, NKIRAS1, NKIRAS2, NKRF, NLRP2, NLRP3, NOD1, NOD2, NOG,
NOS1, NOS2, NOS3, NOTCH1, NOTCH4, NOX1, NOX4, NPM1, NPS, NQO1, NR1I2, NR3C1, NR3C2, NR4A1, NR4A2, NTRK1, NXNL1, ODC1, OLFM4, OLR1, OPTN, OSM, OTUB2, OTUD7B, PAK1,
PARP1, PAWR, PAX5, PCLAF, PDCD11, PDCD1LG2, PDE4A, PDGFB, PDLIM2, PDLIM7, PEBP1, PEDS1, PELI1, PF4V1, PGF, PGLYRP1, PGR, PHGDH, PI3, PIAS4, PIDD1, PIGR, PIK3R1, PIM2, PITX1,
PLA2G10, PLA2G1B, PLA2G2A, PLA2G4A, PLAU, PLAUR, PLCG1, PLCG2, PLEK, POLM, POMC, POU2F1, POU2F2, PPARA, PPARD, PPARG, PPARGC1A, PPIG, PPM1B, PPP1R10, PPP1R13L, PRDM1, PRDX1, PRDX5, PRKCA,
PRKCZ, PRKD1, PRL, PROCR, PSMA6, PSMB10, PSMB4, PSMB9, PSMC6, PTEN, PTGDS, PTGER4, PTGES, PTGS1, PTGS2, PTH, PTHLH, PTK2, PTPA, PTPN11, PTPRC, PYCARD, RAC2, RAF1, RAG2,
RAP2B, RB1, RBM8A, RBPJ, REG3A, REL, RELA, RELB, REN, RETN, RHOA, RIGI, RIPK1, RIPK2, RIPK4, RNASEL, RPS6KA1, RPS6KA2, RPS6KA3, RPS6KA4, RPS6KA5, RPS6KB1, RRAD, RRBP1, RUNX1,
RUNX2, S100A8, S100B, SAA1, SAA2, SAA4, SCGB1A1, SDC1, SDHC, SELE, SELENOS, SELL, SELP, SERPINE1, SGK1, SHH, SIGIRR, SIRT1, SIVA1, SKP1, SKP2, SLC2A4, SLPI, SMAD2, SMAD3,
SMAD7, SMPD1, SMPD2, SNAI1, SNIP1, SOCS1, SOCS3, SOD1, SOD2, SOX9, SP1, SP7, SPG7, SPI1, SPICE1, SPP1, SQSTM1, SRC, SRF, STAT1, STAT2, STAT3, STAT4, STAT5A, STAT5B,
STAT6, STK24, SUMO1, SUMO4, SYK, TAAR1, TAB1, TAB2, TAB3, TAC1, TACR1, TANK, TAX1BP1, TBK1, TBP, TBX21, TCF3, TCL1A, TDP2, TEK, TERT, TFAP2A, TFF3, TGFB1, TGM1,
TGM2, THBD, THBS1, TICAM1, TICAM2, TIFA, TIMP1, TIMP2, TIRAP, TLR1, TLR10, TLR2, TLR3, TLR4, TLR5, TLR6, TLR7, TLR8, TLR9, TMED7-TICAM2, TNF, TNFAIP3, TNFAIP8, TNFRSF10A, TNFRSF10B,
TNFRSF10C, TNFRSF10D, TNFRSF11A, TNFRSF11B, TNFRSF12A, TNFRSF13B, TNFRSF13C, TNFRSF14, TNFRSF17, TNFRSF18, TNFRSF19, TNFRSF1A, TNFRSF1B, TNFRSF25, TNFRSF4, TNFRSF6B, TNFRSF8, TNFRSF9, TNFSF10, TNFSF11, TNFSF12, TNFSF13B, TNFSF14, TNFSF15, TNFSF18,
TNFSF4, TNFSF8, TNFSF9, TNIP1, TNIP2, TNIP3, TNS1, TOLLIP, TOP1, TP53, TP53BP2, TRADD, TRAF1, TRAF2, TRAF3, TRAF3IP2, TRAF4, TRAF5, TRAF6, TRAFD1, TRAPPC9, TREM2, TRIM63, TRIP6, TRPC4AP,
TSC22D3, TSLP, TWIST1, TXN, TXNRD1, TYK2, TYROBP, UACA, UBD, UBE2D1, UBE2D2, UBE2M, UBE2N, UBE2V1, UBFD1, UBP1, UGCG, USF1, USF2, VAV1, VCAM1, VDR, VEGFA, VEGFC, VIP,
VOPP1, XBP1, XIAP, XK, XPO1, YY1, ZAP70, ZBP1, ZFAND5, ZFAND6, ZFP36, ZMYND11, ZRANB1, ZSCAN1

Set: NF-kappaB complex
